Organism: Homo sapiens
Source: Orphanet rare diseases and associated genes

Associated genes (1):
- LEMD3 (LEM domain containing 3): disease-causing germline mutation(s), PMID:15489854 PMID:17087626

Disease: Melorheostosis with osteopoikilosis
Melorheostosis with osteopoikilosis is a rare sclerosing bone dysplasia, combining the clinical and radiological features of melorheostosis and osteopoikilosis, that has been reported in some families with osteopoikilosis and that is characterized by a variable presentation of limb pain and deformities.
Identifier: ORPHA:1879
Parent terms: is a Osteopetrosis and related disorders
